Organism: Homo sapiens
Source: Harmonizome dataset GeneRIF Biological Term Annotations
Set type: biological term
Association: gene-biological term associations from literature-supported statements describing functions of genes
Measurement: association by literature curation

Genes (15):
CDX2 EXTL3 FOXP3 IL6 MMP7 MMP9 PSME1 REG1A REG1B REG3A REG3G REG4 STAT3 TGFB1 VEGFC

Gene set: reg
